MPO Gene-Phenotype Associations
Organism: Mus musculus (genes given as human orthologs)
Source: Harmonizome
observed phenotypes of transgenic mice collected from mouse phenotyping studies

## suppressed circulating follicle stimulating hormone level
repression of secretion into the blood of FSH, the hormone that, in females, stimulates the graafian follicles of the ovary and assists in follicular maturation and the secretion of estradiol; in the male it stimulates the epithelium of the seminiferous tubules and is partly responsible for spermatogenesis (Mammalian Phenotype Ontology, MP_0001749)
Genes: ACVR2A, AMH, SOD1

## abnormal optic canal morphology
any structural anomaly of the short canal through the orbitosphenoid bone at the apex of the orbit that gives passage to the optic nerve and the opthalmic artery (Mammalian Phenotype Ontology, MP_0010704)
Genes: RARB, RARG

## abnormal renal calcium reabsorbtion
any anomaly in the process by which calcium ions are transported out of the renal tubules back into the bloodstream (Mammalian Phenotype Ontology, MP_0010111)
Genes: CAV1, CLDN16, CLDN4, TRPV5

## absent external male genitalia
absence of the external masculine genital organs, including the penis and scrotum (Mammalian Phenotype Ontology, MP_0009204)
Genes: DACT1, SHH, WNT5A

## absent middle ear ossicles
Absence of the middle ear ossicles, malleus, incus, and stapes. (Human Phenotype Ontology, HP_0009910)
Genes: ECE1, FGFR1, HOXA1, TFAP2A

## decreased urine flow rate
reduced volume of urine produced in a specified period of time (Mammalian Phenotype Ontology, MP_0011432)
Genes: DRD3, KCNK1, MAS1, UMOD

## abnormal bergmann glial cell morphology
any structural anomaly of one or more astrocyte-type glia cells associated with Purkinje cells in the cerebellum (Mammalian Phenotype Ontology, MP_0010387)
Genes: ASS1, DNER, GPR37L1, LYST

## decreased satellite cell number
less than the normal number of unfused cells in muscle that play a role in muscle regeneration (Mammalian Phenotype Ontology, MP_0003833)
Genes: PAX7, SELENON

## small pituitary intermediate lobe
reduced size of the thin boundary between the adenohypophysis and neurohypophysis of the pituitary that produces melanocyte stimulating hormone (MSH); this area is small or absent in mammalian adults (Mammalian Phenotype Ontology, MP_0008368)
Genes: IRS2, LHX3, SLC6A3

## abnormal superior vagus ganglion morphology
any structural anomaly of the upper ganglion of the vagus nerve located at the jugular foramen (Mammalian Phenotype Ontology, MP_0001101)
Genes: ERBB2, HOXA1, MECOM, NEUROG1, NRG1

## novel environmental response-related retropulsion
when confronted with a novel stimulus, subjects exhibit involuntary backward walking (Mammalian Phenotype Ontology, MP_0005357)
Genes: ABL2, CANX, CDH23, CPLX2

## submucous cleft palate
Genes: PRDM16

## abnormal primary palate development
any anomaly in the formation of the part of the shelf separating the oral and nasal cavities that is formed during early embryonic development from the medial nasal processes which derive from the frontonasal process; these merge with each other and with the bilateral maxillary processes to form the upper lip and the primary palate (Mammalian Phenotype Ontology, MP_0009654)
Genes: CDON

## absent alveolar lamellar bodies
absence of the specialized secretory organelles found in the cytoplasm of type II pneumocytes and involved in the synthesis, secretion, and reutilization of pulmonary surfactant (Mammalian Phenotype Ontology, MP_0010814)
Genes: ABCA12, ABCA3, CITED2, HSD11B1, NOS3, SFTPB

## decreased brown fat cell number
reduction in the number of fat cells from the thermogenic form of adipose tissue (Mammalian Phenotype Ontology, MP_0009128)
Genes: MC3R, MOGAT2, PCK1

## decreased circulating phospholipid level
reduced concentration in the blood of the fat derivatives in which one fatty acid has been replaced by a phosphate group (Mammalian Phenotype Ontology, MP_0003981)
Genes: APOA1, BHMT

## lymph node medullary cord hyperplasia
increase in the number of normal cells in normal arrangement in the lymph node medullary cords, resulting in a thickening or enlargement of the structure, caused by stimuli including increased physiological demand, inflammatory response, hormonal changes or hormonal dysfunctions, and/or compensation due to a pathological cause elsewhere (Mammalian Phenotype Ontology, MP_0011225)
Genes: CXCR2, HR

## increased single cell response threshold
increase in the value at which a stimulus first elicits a recordable response recorded in a single cell (Mammalian Phenotype Ontology, MP_0003465)
Genes: DAGLA

## seminal vesicle hypoplasia
underdevelopment or reduced size, usually due to a reduced number of cells, of one of the two folded, sac shaped glands that is a diverticulum of the ductus deferens (Mammalian Phenotype Ontology, MP_0005148)
Genes: ARX, KISS1, KISS1R, LHCGR, STAR

## absent auchene hairs
absence of truncal hairs having a single constriction and bend about midway along the hair shaft, and contain two or more air cells in the medulla (Mammalian Phenotype Ontology, MP_0006363)
Genes: CUX1, EDAR, SOX18

## abnormal ear lobe morphology
any structural anomaly in the soft tissue at the base of the outer ear; consists of fat and fibrous tissue not reinforced by the auricular cartilage (Mammalian Phenotype Ontology, MP_0003677)
Genes: TBX1

## increased circulating plant sterol level
increase in the amount of phytosterols in the blood; commonly ingested phytosterols include beta-sitosterol, campesterol, and stigmasterol (Mammalian Phenotype Ontology, MP_0010078)
Genes: ABCG5, ABCG8

## decreased cardiac stroke volume
reduction in the volume of blood pushed into the aorta with each beat of the heart (Mammalian Phenotype Ontology, MP_0011952)
Genes: GIPC1, KLK3, MYBPC3, RBM20, TPH1

## pituitary gland hyperplasia
overdevelopment or increased size, usually due to increased cell number, of the pituitary gland (Mammalian Phenotype Ontology, MP_0000635)
Genes: CACNB4, CDKN1B, CDKN2C, CYP11B2, DRD2, PRL

## short nails
decrease in the length of the nails (Mammalian Phenotype Ontology, MP_0012399)
Genes: FOXN1

## abnormal nerve fiber response threshold
any change in the value at which a stimulus first elicits a recordable response recorded in a single or several nerve fiber(s) (Mammalian Phenotype Ontology, MP_0003478)
Genes: KCNA1

## patent pulmonary valve
the pulmonary valve remains open during the cardiac cycle (Mammalian Phenotype Ontology, MP_0010611)
Genes: TGFB2

## abnormal primary muscle spindle morphology
any structural anomaly of the sensory organ in muscle; involved in the stretch reflex and sensitive to stretch velocity (Mammalian Phenotype Ontology, MP_0000991)
Genes: ERBB2

## malleus hypoplasia
underdevelopment or reduced size, usually due to a reduced number of cells, of the largest of the three auditory ossicles, which resembles a club or hammer (Mammalian Phenotype Ontology, MP_0010326)
Genes: FOXC2, TBX1

## abnormal pancreatic somatostatin secretion
anomaly in the production or release from pancreatic delta cells of a 14 amino acid peptide that inhibits growth hormone release and is found in the central and peripheral nervous systems, the gut, and other organs (Mammalian Phenotype Ontology, MP_0008953)
Genes: CADPS2, PCSK2

